# transepithelial chloride transport

Organism: Macaca mulatta
Source: Gene Ontology annotations
Aspect: biological process
Evidence codes: IBA biological aspect of ancestor; IEA electronic annotation

The directed movement of chloride ions from one side of an epithelium to the other.

Genes annotated directly (1):
- CLCN7 (chloride voltage-gated channel 7): involved in, IBA; IEA

Genes annotated directly: involved in, IEA (5):
BEST1 OSTM1 P2RY4 SLC12A2 SLC26A6

Identifier: GO:0030321
Parent terms: is a chloride transport; is a transepithelial transport
